Gene set: Arthritis
Species: Homo sapiens
Database: Harmonizome dataset DisGeNET Gene-Phenotype Associations
Description: Arthritis (from Greek arthro-, joint + -itis, inflammation; plural: arthritides) is a form of joint disorder that involves inflammation of one or more joints. (Experimental Factor Ontology, EFO_0005856)
Link: https://www.disgenet.org/browser/0/1/0/C0558384
Set type: phenotype
Association: gene-phenotype associations curated from genetic association studies
Measurement: genetic association by data aggregation from genome-wide association and other genetic association studies

Genes (19):
- CCL17 (C-C motif chemokine ligand 17)
- CCR5 (C-C motif chemokine receptor 5)
- CSF1 (colony stimulating factor 1)
- CSF3R (colony stimulating factor 3 receptor)
- FCGR1A (Fc gamma receptor Ia)
- FGF2 (fibroblast growth factor 2)
- FGFR1 (fibroblast growth factor receptor 1)
- IRF4 (interferon regulatory factor 4)
- KDM6B (lysine demethylase 6B)
- MAPK1 (mitogen-activated protein kinase 1)
- MBD2 (methyl-CpG binding domain protein 2)
- NLN (neurolysin)
- NOL3 (nucleolar protein 3)
- OPN4 (opsin 4)
- OPRL1 (opioid related nociceptin receptor 1)
- OPRM1 (opioid receptor mu 1)
- PNOC (prepronociceptin)
- TNF (tumor necrosis factor)
- TRPV1 (transient receptor potential cation channel subfamily V member 1)
